# nuclear inner membrane

Organism: Candida dubliniensis CD36
Source: Gene Ontology annotations
Aspect: cellular component
Evidence codes: IEA electronic annotation

The inner, i.e. lumen-facing, lipid bilayer of the nuclear envelope.

Genes annotated directly (1):
- CD36_63130 (uncharacterized protein): located in, IEA

Identifier: GO:0005637
Synonyms: inner nuclear membrane; nucleus inner membrane
Parent terms: is a organelle inner membrane; is a nuclear membrane
